Organism: Mus musculus
Source: singleCellBase
Tissue: Retina

Markers, PMID 30645148 (1):
Rpe65

Markers, PMID 31676603 (1):
Rpe65

Markers, PMID 32734440 (12):
- Best1 (bestrophin 1)
- Bmp4 (bone morphogenetic protein 4)
- Krt18 (keratin 18)
- Lrat (lecithin-retinol acyltransferase (phosphatidylcholine-retinol-O-acyltransferase))
- Ptgds (prostaglandin D2 synthase (brain))
- Rbp1 (retinol binding protein 1, cellular)
- Rdh10 (retinol dehydrogenase 10 (all-trans))
- Rdh5 (retinol dehydrogenase 5)
- Rlbp1 (retinaldehyde binding protein 1)
- Rpe65 (retinal pigment epithelium 65)
- Ttr (transthyretin)
- Tyrp1 (tyrosinase-related protein 1)

Cell type: Epithelial cell, Retina
Subtypes: Retina pigment epithelium
Papers: Conditional deletion of Des1 in the Mouse retina does not impair the visual cycle in cones | Disrupted Blood-Retina Lysophosphatidylcholine Transport Impairs Photoreceptor Health But Not Visual Signal Transduction | Single-cell transcriptome analysis of the Akimba Mouse retina reveals cell-type-specific insights into the pathobiology of diabetic retinopathy
